# NTM1 (AT4G01540) (part 2 of 3)

Organism: Arabidopsis thaliana
Source: AGRIS AtRegNet

DAP-seq targets, PMID 27203113, continued:
AT1G05870, AT1G61890, AT2G07213, HB52, GSL12, ACC2, AT5G45210, CYP71B5, RBL4, AT4G29310, AT5G33360, AT4G24710, VIT1, AT3G46260, AT1G37030, PHS1, AT2G44330, AT3G49060, ChiC, AT1G06149, GTE8, AT1G30945, GolS1, AT2G16300, AT4G21950,
AT3G01325, AT1G06650, DAZ2, AT4G34881, AT4G02110, AT5G52940, AT1G43886, AT4G14650, AT5G13500, SRX, AT1G15772, AT5G64910, UVR8, PHOS34, PPC4, AT3G44770, AT3G10310, AT2G31902, PLA2-ALPHA, RNR2A, AT2G04200, AT5G41050, NAT7, AT2G14843, AT2G20550,
AT3G01310, MPK12, UCH2, AT3G02120, AT2G31690, CHX12, AT2G04047, XND1, SCPL32, AT1G65170, IQD22, AT5G38350, AT3G24180, CUL2, AT5G16720, TAF11b, AT2G36480, AT2G23230, AT1G31310, AT3G48770, AT3G24230, AT1G58050, AT2G41780, NAC097, AT4G06676,
CAC2, AT1G58225, AT5G35660, AT3G25990, AT4G25580, AT5G16280, ACLB-2, HHP1, AT1G74330, AT5G51260, AT3G58347, AT2G05753, BAM5, ADF6, AT3G19790, PP2-A7, GH9C2, AT1G03520, SPA4, AT1G55604, AT5G32875, AtIPCS1, AT3G45310, SRO2, MO1,
AT5G11710, AT2G34990, AT5G51410, AT3G28193, GDAP1, MIR405d, AT2G06908, AT1G22720, AT4G15955, KPL, AT5G49610, AT1G20940, AT5G50070, MAP70-3, IKU2, DML3, AT2G38600, AT4G34380, ATPMEPCRC, AT4G00870, ZW18, ADK, AT5G34858, SULTR2;1, AT5G49500,
AT1G02990, AT2G14200, AT5G40070, ADF2, NS1, AT2G04900, PKS2, XERICO, AT2G25260, SK 11, AT1G12938, AT5G56040, AT2G27870, NHL8, OPT5, ZIP2, TET14, GH9B15, AT2G10620, MYB104, AT3G58400, CYCB3;1, AT1G64195, TOC34, AT5G61370,
MIR173, AT2G13272, AT1G05785, AT5G27950, NADP-ME3, HSF4, ML4, SPP, AT2G37035, AT2G06870, ATL4, AT4G23540, GT13, AT3G30834, AT4G01960, AT1G06330, AT2G33855, AT5G01250, ENDO2, AT5G36900, AMT1;4, WIN1, AT5G47510, MNS3, PKR2,
SK16, AT1G29580, WOX12, AT2G04410, AT1G69900, AT1G30150, AT5G43620, GSTT1, AT4G16140, ICE1, AT4G24050, ABCB18, AT2G13240, MAKR4, AT2G18140, AT1G41850, AT4G08275, MIR157a, AT5G28535, AT1G08125, AT4G11950, WRKY43, AT4G14301, KING1, AT1G50880,
AT4G04545, AT2G38790, PSAN, AT5G59540, BIN4, AT2G39300, AT2G28970, CYP71B36, AT5G35416, AT5G05640, AUG4, AT5G02890, AT4G08038, CRT1b, AT2G45840, AT3G02100, AT4G36988, AT1G43810, AT5G50900, AT4G15890, AT5G20160, AT1G75140, AT3G59110, AT2G05590, AT3G58380,
AT2G20070, MAT3, AT3G26770, AGL94, AT3G50625, AT5G26110, AT5G05240, AT2G40435, LAC17, AT1G25480, AT3G60075, AT5G38390, AT1G33350, AT2G26390, AT4G02555, DRM1, SVL2, PUM14, AT1G29880, AT2G20298, AT5G59110, EMB2768, ASG5, CLC2, AT2G17705,
AT5G01380, XIC, AT5G41970, AT3G57880, AT2G45530, IMPA-6, AT5G42053, AT2G14940, AT1G14340, AT1G43845, AT3G42792, BGLU47, AT5G54520, XEG113, AT2G14370, CYP98A9, AT5G34950, AT2G10253, ZFP1, AT1G62170, GPX3, AGL103, CRK13, AT2G39520, AT1G61850,
LARP6a, ECP63, TOPP6, AT1G53100, AT2G33090, LCR48, MOS11, AT1G64107, AT3G60540, AT3G07690, AT2G07070, AT1G61390, IAA30, GAUT7, AT1G49980, AT1G20800, FUT8, AT2G28370, TAF11, AT4G09440, ALDH2B4, PHL1, AT3G20730, AT3G52510, GSTU5,
RR21, GAMMA CA1, AT4G22490, AT1G22040, AT2G27630, AT1G35220, E13L3, AT3G43546, PGSIP8, AT4G00872, CAX6, AT2G19582, HBT, MYB73, AT4G11440, AT1G24000, AT3G06620, AT1G03100, AT4G31805, AT1G34660, 3BETAHSD/D2, ALB4, AT1G13970, WRKY8, AT5G58610,
GSTF12, AT1G31790, AT3G25150, FNR1, SAG20, TOR, XTH26, IRX9, AT1G32810, AT3G05810, CBL9, AT4G12135, SDE3, AT2G17000, KTF1, AT3G23245, AT1G36770, FAR1, IQD26, AT1G30190, AT1G61400, AT3G22910, AT1G30350, AT2G36360, AT1G33840,
AT1G11055, PLC1, AT2G19700, MGT10, AT2G25305, PUP2, AT1G42924, AT2G33300, AT4G04750, EXL7, AT4G01810, GBF3, AT3G42080, AT1G50330, AT4G03630, AT4G03364, TBL45, COBL8, AT3G45790, AT1G56460, AT3G51200, AT2G42300, AT2G27730, MAP3KA, PLC2,
AT3G12540, AT5G18940, CYP86A1, AT2G16460, OTC, AT4G10510, DUO3, AT3G28155, AT3G11060, UBC33, SWEET9, AT2G24410, AT3G45750, AT2G05760, PCK2, AT1G22610, AT4G30150, AT1G32120, AT5G24735, INT4, ZAT6, JAL33, AT4G32100, AT3G53490, AT2G19180,
EMB2719, AT2G04820, BZIP34, PLP5, PIT1, AT2G39855, ABCG24, AT4G37380, FBS3, AT1G55790, VHA-E2, LpxD2, AT1G13520, AST91, NRPE5, RIC2, AT5G24240, CYS2, AT2G06950, PERK14, AT1G06710, AT5G22890, CYP71B33, AT4G18950, AT5G57100,
AT3G03610, AT1G50280, PPH, EIN4, LOG6, AT2G33620, GH9A4, AT1G08170, AT2G16450, AT4G16490, LOX4, CYP71B38, CYP705A1, AT5G42210, RKD2, AT5G28141, CSLB04, EMB2219, AT4G16810, AT4G00670, AT5G36210, AT1G52060, AT1G28680, PAL4, AT1G80360,
AT3G60320, BRU6, ASG3, AT3G45275, AT2G42520, HON4, AT4G13720, AT3G12730, PDE320, AT3G17520, AT3G07950, AT1G66460, BGLU46, AT5G22600, AT5G67510, AT4G03420, AT3G13820, NHX2, AT1G08110, AT5G66675, AT4G17690, AT5G30545, AT4G38140, CPSF160, SOL1,
AT5G57080, AT5G59350, TRX2, PMAT2, DDI1, AT2G30810, AT5G03445, AT5G55380, AT4G32342, AT3G33166, AT1G58265, AT1G29200, AT1G08180, CCB1, ATS9, OFP13, AT3G33545, CLO4, AT3G61680, AT1G27880, AT5G28310, PHV, AT4G20230, AT3G50190, AT3G21030,
ARK2, AT3G26560, AT3G18570, AT1G17410, AT5G66310, AT4G24175, AT1G31080, AT3G20978, AT2G26130, AT2G11140, AT4G26180, WRKY50, IPS1, AT5G43590, AT2G18150, AT2G07716, AT5G28285, AT1G77230, AT5G02660, AT3G33055, KAS III, AT3G14960, AT2G14796, NAC048, AT2G18600,
AT2G43140, SULTR3;1, AT5G56460, AT5G17580, AT5G39080, AT5G38460, AT2G24060, FPS1, DGL, AT1G12290, AT3G05160, AT5G10590, ACS9, SCRL8, AT3G47150, PRSL1, WOX10, AT5G03890, AT5G57950, AT3G49220, CHX3, EX1, AT1G04390, AT3G53960, DSS1(I),
AT3G22723, AT2G39870, AT1G03320, AT1G74830, NUDT16, AT1G26762, AT1G08910, AMT2, KOB1, AT1G52190, AT3G42927, AT5G34841, AT2G47560, AT3G06962, IDD12, BHLH101, AT3G44330, AT2G21780, AT5G19170, AT4G06525, AT5G35580, AT4G36010, AT5G58784, MYB10, VAMP712,
HKL1, SHD, ABCB22, AT2G39750, LSH4, AT1G53400, D27, GLR2.9, AT4G06479, AT4G12740, AT5G34863, EXLA3, AT4G40020, AT5G16520, AT1G63280, AT4G08540, EDA6, AT3G01760, ESP, HUB1, AT1G31530, GBF6, AT2G14850, AT1G14210, AT2G46620,
AT1G13990, AT4G16267, AT4G08695, AT1G14688, AT5G16040, AT1G12990, FAF2, AT3G22183, ABCE3, AT4G33900, AT4G35270, CYP705A12, AT5G20310, AT1G53030, AT5G61550, AT3G42233, RHL41, AT2G14690, AT1G05310, AT5G55840, B160, AT1G18960, AT2G04920, AT1G01320, AT5G26300,
AT1G50130, AT4G25690, AT5G28637, AT2G37320, AT1G56270, AT5G39900, AT5G15140, AT4G05170, cdc2cAt, AT1G23230, AT4G37860, AGF1, AT1G18060, AT3G32115, AT3G42766, MIR2111a, RAD51, sks16, VND7, EXPA11, AT1G08035, AT1G64290, AT3G01920, AT5G10310, Cand6,
AT2G15740, AT3G51230, HDG3, PAP13, AT1G71350, ACS11, PIRL1, AT2G28720, AT3G14170, A/N-InvF, AT3G02810, SR, UGP1, PSAT, AT3G47875, AT1G47265, AT5G12280, AT3G16560, AT1G24657, ZFWD1, AT2G15990, AT3G42798, AT5G44540, AT5G40050, AT5G47190,
HDG1, AT1G49420, AT1G30755, AT1G60545, RLP21, AT4G06598, TIP2, CYP94B2, AT2G05115, AT5MAT, LGO, AT5G45790, HR2, UPS5, AT1G74870, AT2G03130, AT2G28130, CDS2, CYCT1;3, CYP97A3, AT3G43123, AT2G35260, AT4G38052, SNRK2-8, AT5G41400,
AT4G08640, AT4G26550, AT4G24140, RK3, AT5G64552, ULT2, AT3G46570, AT4G08035, AT4G37520, CFM3B, UGT73C2, AT2G37310, AT1G72910, PGM3, NET1B, HVA22H, AT4G24610, AT1G73490, AT3G61390, AT3G50180, KICP-02, AT5G08340, UGT76E1, AT1G54550, AT3G05500,
EIF4A-2, AT1G80380, AGO2, BGAL8, Cpn60beta3, PLT2, AT1G09660, AT4G16720, RABA1d, CLE13, AT4G24730, SAUR28, AT3G11560, AT1G49220, AT3G31320, AT2G21120, AT4G07950, UBC37, AT3G56230, AT3G14360, WRR4, AT2G24360, AT3G29260, GSL05, AT2G15325,
AT4G17245, AT1G78990, BOR4, AT5G55460, WRKY39, AT1G12672, AT5G30247, AT4G09930, AT1G15600, ABCC11, AT1G50690, WRKY62, AT4G18540, AT1G47740, NPY4, UMAMIT35, AT1G31520, AT2G13175, AT1G78930, AT2G25730, AT1G21730, AT4G10112, AT4G09130, AT1G70360, AT1G13310,
AT3G04020, AT1G63980, AT3G42722, AT5G04650, AT5G35610, AT5G25585, SVB, ABCB6, CIPK16, AT3G42256, APS2, AT4G16180, AT4G30090, AT5G66260, UMAMIT34, emb2076, AT1G11160, SADHU1-2, SCAMP3, AT4G19180, AT5G18640, ARO3, NAC071, AT1G17360, AT3G20790,
AT3G03560, AT4G11990, AT2G30115, sks10, NBP35, THE1, UBP7, RANGAP2, AT2G24340, AT1G67785, PKS1, AT5G04070, XTH10, RPL15, ETG1, APK, AT3G13020, HK1, AT1G33811, AT5G35450, AT5G34930, AT5G35740, AT3G24450, AT5G28295, AT5G31092,
AT1G23530, AT1G60890, AT1G16025, ABO3, KOM, AT4G07935, AT2G22030, AT1G17910, AT1G23410, AT1G77800, AT3G50350, AT2G29020, AT5G32267, AT5G37200, AT3G13580, AT1G21330, AT1G58235, AT5G35070, AT2G25010, ZTL, MYB120, AT2G27130, PRK5, EMB2756, AT2G21420,
AT3G25510, SHH1, AT5G63085, GSR2, AT3G04140, ACA3, LAG13, NdhT, AT1G50630, AT3G54070, AT1G09370, AT2G06220, AT4G32510, AT5G21940, AT4G12050, AT1G31490, HOS3-1, AT1G73440, AT3G01572, EMB2730, AT5G38370, MEF18, CSLB02, AT5G55450, TBL43,
AT1G66190, AT2G20616, AT5G42430, AT1G62820, AT3G43970, AT1G24160, PAD1, AT3G03852, AT5G27930, AT1G60740, AT4G37560, mtLPD2, HEN2, ATM1, AT2G14080, AT5G35970, AT5G45760, TRM8, SHV3, LPP4, AT5G37860, ATRER1C1, AT1G49960, AT1G15290, AT2G26920,
NAC064, ZFN2, MYB116, AT2G02061, AT3G26950, BRL3, AT5G13825, AT4G05080, AT4G24060, NIT3, AT1G54450, AT5G19250, AT1G66090, AT1G77480, AT5G42150, SCRL6, LCR50, AT2G34380, FAF3, AT4G29110, AT3G27800, AT3G32925, OEP16-3, AT2G44530, AT1G64150,
AT2G25330, NRPB4, AT4G07470, AT1G61500, AT2G11630, AT5G39460, EXPA4, DCL2, RKL1, AT3G46666, AT1G14710, RUS4, AT4G04520, HIS1-3, NHX1, AT1G59880, AT2G29870, AT5G40880, PSBO2, RXF12, HAK5, BAP2, SCL14, FMO1, CYTOSLEEPER,
GSL09, IGMT5, AT3G42796, AT2G43865, APK2B, AT1G33930, AT3G10440, AT3G01660, AT4G03830, AT1G19040, AT4G19112, AT4G23030, CPL2, MYA1, AT1G48220, ORC3, STH, AT4G21620, AT5G32112, AT5G62720, AT1G36060, AT5G42620, AT5G22100, AT2G44770, AT3G50160,
HB27, AT5G60530, AT5G38710, ARI12, AT3G09760, AT4G35840, AT3G60238, ARC5, ZAC, RABH1e, ATG2, AT2G16895, AT5G54300, DELTA-TIP, AT5G35802, AT3G17230, BRCC36B, AT2G19390, AT2G40860, CYS1, AT5G60285, FAD7, HYH, AT3G52905, AT5G32598,
MUG6, STY17, DAYSLEEPER, AT3G60610, AT2G38480, TPS10, AT3G26750, AT5G35753, TCP14, AT3G05935, MAP1D, AT1G43600, AT1G66180, AT3G24420, AT1G23450, BTI3, PES2, AT3G07910, AT2G20270, SCY1, AT4G30380, AT2G17340, UCH1, AT2G38900, arpc2b,
AT3G22730, AT3G42570, AT2G03970, AT1G05330, SWI1, AT5G14410, AT4G06550, HO4, AT1G80520, AT5G47940, AT5G25170, AT3G30440, AT5G38680, AT5G23212, AT1G22250, AT4G22185, HB25, UGT78D1, CIPK5, AT2G40760, AT2G16840, AT5G39670, AT1G31274, CCR1, AT2G15815,
AT1G40104, RPI2, LCV3, AT3G19274, AT3G30733, AT2G25355, NPL41, CYP96A12, AT2G29070, AT1G04645, AT3G62450, AT4G17860, AT3G26805, AT3G06090, GDI1, AT1G12760, AT3G21755, AT1G17080, AT5G06970, AT5G01290, AT2G05280, EMB25, AT1G32045, ATPD, LRX1,
AT1G68820, AT2G41445, AT1G17680, AT2G44230, AT2G42980, AT1G32890, GUS3, AT2G32350, TIP5;1, AT5G03870, AT5G28622, AT1G72960, AT1G59860, ASL1, MIR167c, ROPGEF2, TRI, scpl22, MCCA, AT4G25370, GRF6, AT2G15900, AT4G37685, AT1G70380, AT2G28940,
AT1G12870, DET3, AT1G27285, PDF1B, GT2, RLP55, AT4G04925, AT1G32970, UGP2, AT1G66110, AT5G37445, AT2G27280, AT1G18191, ABCG39, AT4G33890, AT1G16550, SAMBA, AT2G03390, AT2G10450, RABG3c, AT4G29050, FTSZ2-2, AT2G42390, ENOC, AT1G49900,
SERK1, MYB12, AT2G01370, AT1G55950, AT4G18060, AT3G10575, UND, AT4G05583, ACLA-1, NBR1, RCAR3, AT5G49334, AT2G15840, AT1G44608, ASF1B, AT3G13882, SRO3, AT1G74820, AT3G44262, AT2G16220, NDR1, AT1G19650, AT3G03930, AT3G45577, AT4G31615,
AT1G23052, AT5G16740, AT4G28420, AT2G13895, AT3G55550, AT3G56410, AT1G10220, AT3G27200, AT1G24030, AT1G75510, LACS3, XIB, UGT73C1, FWA, ZCW7, GPAT8, AT1G55260, AT5G31845, AT2G27750, AT1G10385, UGT71C2, AT5G56310, PEN2, AT2G38580, AT5G41540,
CYP705A22, AT3G47180, AT5G35608, AT1G53690, AT1G03640, AT5G28405, PMT2, BRI1, AT3G61290, AT3G07810, AT4G11642, AT2G27900, GME, AT3G27328, AT5G56850, AT2G44140, AT2G24592, AT1G28030, NRPA2, AT4G29030, AT1G55750, GHS1, ATS3, SDG20, AT1G02110,
DGK4, CORI3, AT5G38540, AT1G29450, AIR1, AT1G50800, CRN, PSK5, AT4G06710, AT5G24940, AT5G28053, AT2G24560, PSL4, AT5G46490, AT3G23660, AGL102, AT2G41475, AtCDC48C, AT5G20840, AT1G50050, AT2G12646, NHL2, PBA1, AT4G17830, AT1G67035,
AT3G20220, AT5G17150, RDUF2, AT3G23080, AT2G12170, MAPKKK17, AT1G62090, AT5G27965, VPS9A, CRK5, GAMMA CA3, AT1G74750, OEP16-1, MPK5, SEP1, AT1G76980, AT5G11490, GHR1, AT3G20160, AT4G03873, KOR2, AT5G53030, AT1G10770, SYN3, AT3G29572,
PAP18, BGLU44, AT1G12855, AT2G47690, AT5G63220, AT1G23770, AT5G65300, AT5G35935, AT1G70390, AT5G66090, AT3G49051, AT4G31695, CHR34, AT3G15280, AT3G21340, AT4G30100, FUT12, AT4G39170, ORP4B, IIL1, AT5G24915, AT5G46560, NPC3, AT1G44780, AT1G58040,
AT1G20795, AT3G11490, AT5G53840, AT4G06537, AT3G13224, GAF1, AT5G51500, DMP7, AT1G78780, AT2G15160, AT1G03390, ARI3, AT4G15990, AT4G10000, AT5G34846, NRPD7, AT3G11120, AT5G02650, AT4G29905, AT2G30840, AT3G15380, AT4G20310, AT3G52250, AT5G63960, AT1G32415,
PGN, HCF136, AT5G47550, AT2G23834, NAI1, AT3G27150, AT5G14160, FAF1, AT3G26390, AT2G19200, AT2G04495, AT1G15740, AT4G11210, AT3G23620, AT5G23970, IWS1, CRK40, AT1G02460, AT3G44765, PRORP1, HSD2, AT3G44800, AT1G50140, AT5G24430, PA200,
AT1G20490, CHR18, AT4G03370, S6K2, PCR2, AT4G00525, AT1G42580, MIR156h, NUDT22, AT1G08735, AT1G61480, AT1G22570, LCR1, GPT2, AT1G71140, AT5G34857, AT3G07070, AT5G24650, CHUP1, AT2G27610, AT5G02180, AT5G37340, AGO9, AT1G68260, AT3G19970,
TPR3, AT4G12590, CSD1, AT1G04150, AT1G26930, ACA1, AT5G38720, NP1, THY-2, AT2G33390, AT4G10730, AT1G03920, AT1G29570, PTR5, AT5G60400, AT5G46140, AT1G56020, AT1G42170, WOX11, AT1G02080, AT1G53180, AT2G24910, LON2, TDT, PRPS20,
AT4G34220, AT2G24370, GSH2, AT3G13760, AT5G64110, AT5G48710, APY2, AT5G35339, AT1G10717, AT4G21890, MEE66, ARFA1E, HY5, CYP76C6, AT2G23370, AT3G29040, RLP12, AT1G26270, AT5G18450, ABCA7, AT5G45220, AT5G30410, AT1G16870, AT4G27340, AT5G44760,
AT4G24320, SRS4, AT4G17800, AT5G27690, AT3G21040, IDD16, NOA1, AT5G48335, AT2G05040, MIR852, AT1G63860, SYP73, AT2G10614, AT2G07320, AT1G28240, SYTD, PP2CG1, AT1G57690, AT4G21920, AT2G21640, ROPGEF8, DMR6, AT5G47928, AT5G32470, AT1G47946,
AT4G35360, AT2G06560, CYP89A6, AT5G28960, SAG101, AT1G69760, AT3G04220, ERF12, STP11, BSK1, FUM2, AT1G67310, TPPF, AT3G24210, AT1G56470, AT3G14452, AT2G39440, AGD4, AT5G33370, VAB2, UGT84A4, NRT2:1, AT3G28770, AT2G17210, BAM3,
AT5G17700, AT5G15280, CHX6A, FRA8, EIF3E, AT2G32760, AT1G58643, AT3G62180, AT1G04560, AT1G01970, AT1G35370, AT5G52280, AT1G66650, MLO14, AT3G46950, AT2G06980, ROC1, EXL6, AT1G66855, WOX13, CPK1, ABCC2, AT1G60420, AT1G43715, AT2G44710,
WTF9, PGK, AT3G25260, ALMT1, LHT2, RBCS1A, AT3G42182, CAT9, AT2G43480, EDS16, PUB23, AT1G24510, AT2G46670, AT5G28600, GlcNAc1pUT2, AT1G52790, AT5G67640, UGT85A1, CLC-B, AT5G18230, AT5G34810, AT3G19990, AT4G17098, AT4G18380, AT1G19010,
AT3G58330, AT5G01950, MKK10, AT1G55360, ELF7, TT1, NF-YB8, UMAMIT3, AT5G46730, AT2G46640, AT5G49860, AT1G75180, CYP78A10, AT5G54148, AT2G06570, AT3G08840, AT5G44940, AT2G19825, AT1G45688, AT4G31660, AAP4, AT4G06493, AT3G49410, ARC3, ABCI15,
CIPK22, AT4G08160, AT3G20980, pPLAIIIbeta, TBL3, AT2G39690, ATL63, BAK1, NHL1, AT1G73980, CBL, AT5G12150, AT2G19280, ATG18G, GH9C3, EID1, Cpn60beta2, MYB78, AT3G02760, BPC7, AT5G37690, EXO70E1, AT1G28070, KUP5, SEC15A,
AT2G30930, AT5G66790, AT1G67365, GOS12, PP2-A13, AT3G52527, AT2G48030, TAF15, AT3G30718, AT3G02840, AT1G43835, MDO1, PP2-B11, AT1G27050, MEE45, AT3G30460, AT1G47320, SNAP33, GATA11, P4H13, AT3G47670, IRE1-1, AT5G55670, UGT74D1, AT5G15845,
LUL2, AT1G64820, AT4G08351, AT2G43260, PEP7, AT5G14110, GAMMA-TIP, GLDP1, AT3G22070, AT3G07140, AT1G47940, AT1G61550, AT4G30330, AT4G02465, AT1G30820, MAPKKK20, AT3G18640, AT1G21810, AT4G08510, AGP18, AT5G58120, AT3G42835, HSFB4, AT2G25430, GAMMA CAL2,
MP, AT2G22790, AT2G15640, BCAT-2, UBQ9, VIK, GLU1, AT1G35050, AT4G00232, cPT8, AT4G32700, AT1G34050, HLECRK, AT5G38700, AT2G26940, CAN, HMA3, BEH1, KAT3, AT1G62290, ARCK1, RLP11, CTL2, AT1G30090, BLH11,
AT3G47840, GER1, AT4G12334, AT4G33820, GulLO1, AT2G02880, AT4G36660, AT5G11290, AT5G47090, NDB3, AT5G55950, AT1G64385, AT4G36600, AT3G27180, AT2G29250, NRT1.5, EDA5, FRB1, AT5G23110, AT2G19893, IMPA-7, bZIP52, IAA14, AT5G19700, BAT1,
WRKY9, AT4G30830, AT5G62780, OPT9, AT2G10921, ALMT9, AT4G03380, AT1G29100, AT4G17070, AT4G02230, CKS1, FAB1, AT5G47400, AT3G51915, AT5G51812, PAP6, AT4G40050, AT3G04930, AT1G36185, GAD2, AT5G36990, CHX16, AT1G36927, AT4G24590, AT1G61990,
RGE1, AT5G48360, NAC007, AT2G06875, STT3A, AT5G35725, AT4G39780, AT5G40810, AT1G33030, XYL1, AT2G06540, SRS6, AT3G12590, CLV1, AT1G24640, AT5G40180, AT5G28497, AT4G30840, AT3G46600, AT2G41225, AT5G57760, AT4G19610, U49.1, MAPKKK7, TBP2,
AT1G68945, AT3G51410, SRO4, XRN4, NAC042, BAS1, ACA10, PAD3, AT1G02760, AT5G45275, iqd32, AT3G46700, AT3G53690, AT1G44830, AT5G67430, FAS4, AT1G28120, ISPF, AT4G30790, AT1G43180, KELP, AT3G12870, FUT11, RAP2.7, AT3G42910,
AT5G33075, NAC085, ENODL16, CID12, AT3G43142, AT3G42433, AT2G03100, XBAT35, AT1G64560, AT2G35070, CYP71A22, AT5G01660, AT2G02050, PLDP2, AT3G51120, AT2G11230, AT2G45020, EDS1, GH9B14, AT2G24480, AT1G47380, AT1G59800, NAC045, AT1G19550, AT5G46770,
QUA1, AT1G09645, AT4G04404, GCL1, AT3G58300, AT2G33200, AT2G16310, AT3G30727, MIR865, AT4G06565, AT5G40080, HEME2, KLCR2, AT1G74800, AT2G14190, AT4G26460, AT5G16960, AT3G19410, RPA, AT1G47465, RPS11-BETA, AT1G42400, AT3G58390, PHOT1, AT1G34150,
AT1G37801, AT3G24615, WRKY74, AT5G24316, AT1G18390, AGY1, RLP34, FP3, AT4G00165, CAF2, SFR6, AT3G29240, PYD4, AT5G18500, AT2G18520, AT3G50295, AT3G45851, CR4, WRKY40, CYP709B2, AT5G17280, sks12, FAR8, AT5G51630, AT3G42886,
PRMT4B, AT5G10540, AT3G01860, CYP716A1, AT5G17725, MLP168, AT3G01300, AT3G59930, AT4G03440, CW9, AT5G66710, AT3G32032, CPK24, APC2, AT2G43255, MBF1A, AT3G50370, AT2G25790, AGC1.5, TOP1ALPHA, AT3G29375, AT4G25310, AT4G19250, ATSRL1, AT5G07215,
YUC8, CNGC16, TET13, AT1G42610, AT1G18700, AT3G52700, AT5G39330, AT1G56145, BHLH100, SKOR, AT2G04730, ATM2, AT5G34836, AT3G10590, DIR6, AT1G70430, MAML-4, CRL, AT1G20360, AT5G51540, AT3G12775, NAC3, HCD1, AT5G45520, BSH,
AGD15, AT1G33290, PAD4, AT2G46200, AT4G28000, RPP13, SAC3B, AT5G44973, AT1G21480, AT2G40116, HMA2, AT5G63990, AT1G14090, AT2G26695, AT-HSFA5, AT3G50380, AT1G56555, AT5G37490, CKS2, G3Pp2, SYP31, AT2G15300, AFR, AT1G29110, AT1G66860,
AT1G56130, ALPHA-SNAP1, AT5G62970, AT5G31122, AT2G44430, EIR1, AT2G24280, AT2G29610, AT4G13965, CEL3, ASN3, AT1G26680, AT5G49560, AT2G37585, AT3G19800, AT5G27140, HRS1, ALE1, AT2G02780, AT1G24230, AT2G17050, AT4G12450, AT3G10180, AT4G28070, AT1G11690,
AT2G20170, PDCB1, THY-1, AT4G07550, AT1G31720, AT1G65240, ZF14, AT5G29056, AT5G30520, MAC5C, ATL43, MYA2, CYP38, GrxC5, RBP47C', AT4G27240, AT1G57720, PI-4KBETA2, SPL1, AT1G42390, LOS1, AT1G20790, AT1G66910, GAUT14, AT5G24557,
AT2G20110, ALDH22A1, bZIP4, AT5G38600, AT3G04210, AT4G29620, IOS1, AT2G43880, TPR12, UBP3, AT2G30150, ATKDSA2, AT5G47130, AT1G33700, AtCDC48B, AT3G63230, AT1G78750, AT3G12981, SD3, AT1G66300, AT4G24015, AT5G25310, AT5G14090, AT3G05835, AT3G15140,
AT2G24550, AT2G01640, U6-29, ASY2, AT2G25560, XTH28, AT1G09410, AT4G21903, PRMT10, AT3G46480, AT3G11250, AT3G45050, AT3G49650, AT2G36980, AT2G09388, AT2G44090, AT2G30020, CYP707A3, AT3G25210, AT5G22470, AT3G24530, AT2G38840, ATKRS-1, AT1G51620, SBE2.2,
AT1G60750, EDA10, AT2G03580, CYP71A19, AT2G08986, AT2G34290, AT3G58240, AT5G05025, BRL2, AT4G22380, MS2, ATRER1A, AT1G22670, AT1G55030, AT2G14930, AT5G65220, AT5G24830, AT4G07664, AT4G07583, AT4G16355, AT4G14610, AT2G07540, AT1G27213, AT1G72480, AT1G28281,
PHO1;H1, HSP1, CER2, AT4G30040, AT4G19050, AT4G35295, AT2G41470, AT5G02170, AT4G02950, AT2G37530, AT1G19030, scpl10, AT3G05340, AT2G28460, AT5G35180, AT5G10150, AT1G55770, XTH4, AT1G58037, MCT1, AT2G25380, AT1G50190, CYP82C3, MYB20, AT3G27331,
RPP27, AT4G36790, HMT2, DCL3, AT3G01880, NF-YC6, AT1G27190, AT2G14090, AT4G38860, AT5G62510, AT5G49850, AT3G46730, AT5G25451, UMAMIT10, CIP4.1, AT3G42713, XID, AT1G03290, DD46, AT2G32380, AT2G39040, AT3G04490, AT1G66930, GRXS13, AT5G20858,
NIP4;2, UBP22, AT4G10520, AT3G57580, AT5G05220, AT4G04655, AT4G19452, GLR2.1, AT2G29620, SCE1, AT3G42553, WAT1, MAF5, AT4G18340, NF-YB4, AT1G14590, AT5G23250, AT1G46840, PEX11A, AT1G34360, AT3G18560, BGLU3, AT5G11730, AT1G69590, AT4G19500,
TRM14, CER10, AT2G25360, AT3G31420, ILL6, UGD1, AT5G25790, ATC, NRPC1, IQD13, ACS8, AT4G06489, emb2410, AT5G33240, AT2G29800, AT4G08910, AT2G19100, AT5G46870, AT2G05030, BGLU42, AT5G07490, LBD15, NIP4;1, AT5G60330, AT1G36110,
AT2G25570, AT4G36520, CIB1, APP1, AT1G05615, FD1, TPR2, AT4G35750, BSK11, AT3G13930, CYP705A4, RTL1, AT1G77460, AT4G04410, BRC1, DAR6, AT3G53550, AT3G25580, AT2G24160, AT5G23360, PP2C5, RR14, APRL5, AT2G21200, AT5G65274,
GOX1, AT5G15546, DEG3, AT2G10602, NGA1, AT4G10955, MES14, EMB2083, CSTF77, HCAR, ILL5, AT3G49450, AT4G23364, SDG29, AT2G45700, SDG4, AT4G07812, AT4G14060, AT3G43826, MIOX4, AT3G07530, AT1G13755, AT2G11330, AT3G52705, TOC75-III,
AT4G16880, RDR2, AT4G27270, SR45a, AT3G54800, AGL89, AT1G74150, MEE8, MFDX2, AT3G45560, AT1G64065, AT2G10770, TPS04, AT1G52140, FBH4, AT4G09640, AT2G28870, AT4G14720, AT4G21640, SBPASE, AT4G17310, AT3G05390, AT3G62650, AT1G75600, AT1G21740,
RLP5, XTH20, SK13, AT4G37820, AT3G33070, CCX4, AT3G22800, AT1G55365, AT3G27870, AT4G03340, CYP718, RLP7, AT5G22660, AGL38, AMY3, AT3G19330, QWRF9, AT1G52620, AT3G10405, AT2G22620, ACX1, LATE, LDA, AT2G42930, AT3G57120,
HDH, AT1G70640, AT5G02460, AT1G04680, AT4G22370, UNE12, AT3G02360, ROPGEF3, AT2G17670, AT3G21480, EP1, AT1G61370, AR401, AT3G51220, AT4G06496, ANNAT1, CYP71B13, AT3G61610, AT3G54470, LTP2, IRX14, CTF7, AT5G45840, AT1G13630, AT2G23690,
AT5G37790, AT3G01270, UBC29, AT1G09980, SAG29, AT3G43146, AT4G08091, LAC5, MEE55, AT5G43020, CRK12, CRK18, AR192, APTX, AT4G20860, AT2G32870, AT5G19810, AT3G57790, SOM, AT4G26220, AT4G01000, Fes1B, AT3G30110, AT5G11310, AT3G66654,
AT1G49110, AT3G14330, AT3G25130, SPT, SAUR20, AT4G29930, AT3G08870, CYP71B37, PI, AT1G51790, AT5G67290, AT1G50100, AT2G11135, CYP81D11, AT1G27860, AT1G11380, BMY2, AT3G01030, XIP1, IPT6, AT1G02210, CCT, LCR23, AT3G28370, AT3G43524,
PSKR1, AT5G35606, ATTPPA, AT5G56350, PANC, AT2G05082, PDS1, AT3G30280, ckl3, AT5G05190, AT2G10730, AT5G03810, AT5G13610, AOX1C, AT3G02890, AT1G30757, AT1G69100, emb1967, EDL2, AT1G34904, CSLD1, RUXF, AT3G62710, AT1G51402, AT2G04870,
AT5G05450, AT1G14070, AT5G40450, MYR1, AT4G20770, FTSZ2-1, MES9, AT1G52315, AT2G19660, AT3G03410, RBOH F, AT3G09915, AT1G41820, FYPP3, PME5, AT1G10730, AT2G44630, AT2G39860, AT1G36560, LURP1, AT3G30716, AT3G07230, LCV2, AT3G08520, AT4G09150,
TRM25, AT1G72130, AT4G13968, NEK3, TET2, AT4G39420, ADG1, AT3G53850, BST1, AT2G39280, LCD, HA11, AT3G62840, U2.3, AT2G47970, AT2G19230, LRR XI-23, AT4G07780, ARF22, AT2G07440, AT1G22980, AT3G44955, OBP3, AT2G05970, ABCG30,
AT2G10589, AT3G51280, AT3G60560, AT1G71180, AT2G03350, AT5G19760, FTSH6, AT1G02070, AT3G30745, KCS6, AT1G59690, AT5G34864, EDA16, BAS, HK3, AT5G10880, AT5G12240, AT1G48510, AT4G10480, AT3G32930, GSTU8, EIF3A, AT3G29600, KCS4, AT2G35090,
AT1G61097, RAB18, AT1G35790, ZCF37, AT3G15040, AT5G58495, AT4G08330, AT3G61400, TIM50, TRM21, AT1G43150, PKP-BETA1, AT5G04700, AT1G15125, AT1G28323, PSAD-1, PLDEPSILON, AT3G30150, AT5G55650, AT2G04810, AT2G09860, AT5G10210, bHLH34, AT1G23620, AT1G64600,
AT1G17960, AT2G45685, AT3G42800, AT4G35025, PHO1, SBP3, PEX12, CYP71A12, AT5G01590, AT4G23910, AT5G28880, AT4G06557, AT4G01975, AT5G17130, AT5G65650, AT1G74640, AT5G45190, AT5G05990, RABG1, AGC1.7, AT2G07140, MBD1, EDA39, AT1G05960, CSLD3,
CPK31, AT3G01430, AT5G43066, AT2G12325, AT3G23510, QRT3, AT4G13615, AT5G07960, AT4G03813, AT4G19970, AT2G39590, WRKY71, AT4G33905, AT4G04392, AT1G29418, AT3G20350, AT1G45246, AT5G38820, AT2G28090, AT3G28600, CRF1, SECE1, AT5G57640, RECA1, AT1G47350,
CYCB2;1, PEX14, AT3G32387, VPS54, pBRP2, AGP6, AT2G04590, PIN3, NLP1, AT1G30320, AFB5, MAPKKK19, AT4G15970, AT1G72010, AT3G20155, AT1G64320, NRPC2, LAC11, AT4G06497, AT2G14180, PRA1.B2, AT1G62770, ZFP4, AT1G13410, AT2G41040,
CYP710A3, AT1G72340, AT3G32091, AT4G12930, USPL1, AT4G12735, AT3G20975, CPK25, AT3G16555, IPT8, MGP4, AT2G24165, ABCA11, AT3G45840, AT4G11300, AT4G25930, EMB1691, EIF4E, VAP27-1, bZIP2, AT1G73066, RPL3B, AT4G05265, CSLD2, IRX6,
AT5G06060, AT3G22430, LCR18, AT3G61560, QWRF8, AT3G53040, AT5G43440, AT5G23540, AT4G16410, AT3G52440, AT1G26860, AT1G01150, LINC1, ABC4, AT1G36730, AT2G16210, AT5G06330, CW14, MEE21, AT3G27450, AT3G20850, HSP93-III, ABCG34, AT5G41100, AT4G01570,
AT3G48840, LHCB3, AT1G04670, TCP9, AT1G35190, AT5G25430, DYW1, AT3G30630, AT5G27120, AT4G20210, AT5G22780, AT1G42570, AT2G42310, AT1G35614, GSL04, AT4G13245, AT3G42090, AT1G29560, AT3G14172, CIB5, AT4G02880, AT4G36390, AT2G16190, NAC001, PHYD,
AT2G05518, AT1G29290, AT2G31050, NAC046, RUS5, AT2G31210, AT5G41614, AT5G16640, AAP3, AT1G14780, AT5G53588, GLP10, CYP89A2, AT5G57840, AT4G28811, AT1G13640, AT2G29790, AT1G54790, AT1G48090, AT3G44620, AAE3, AT3G29330, RAB7B, LSD1, AT4G23740,
RTFL19, DOGT1, AT2G38830, chx28, EVE1, AT4G26483, AT4G26055, AT4G02530, AT1G30660, ASY3, AT1G76880, AT4G36170, LPA1, AT1G49990, AT5G01570, RPL24A, AT2G37800, AT2G06904, OPT4, AT2G17580, SVR7, AT4G07810, AT2G47010, ATPUP20, AT5G06265,
TEL1, SLY2, AT3G51330, AT1G26921, AT3G56030, AT2G29840, AT5G62820, AT5G28180, AT5G21950, AT4G26980, AT1G15970, AT5G48470, AT2G13542, AT3G45770, AT4G23515, emb1417, AT5G64342, AT3G05130, AT5G11560, AT5G29090, PHYE, AT2G28960, AT4G22050, REF4, HSFA3,
AT5G25102, AT1G15250, AT1G37080, MAPKKK18, NF-YB5, RLK902, STE14A, TPPC, AT1G12790, AGP9, LCR4, AT3G28980, ADF3, AT3G30843, AT5G17040, AT5G42410, TET15, CRK26, AT1G48120, AT5G46260, AT1G51990, AT2G03200, AT2G36260, AT5G32800, AT3G15180,
AT4G35940, AT1G20220, AT5G38005, ABCB9, HAI1, AT5G38490, AT3G45540, PARC6, EXPA1, MYB7, AT1G05170, AT3G17460, AT1G33265, AT1G71200, AT5G37550, AT4G04440, bZIP3, AT1G06620, AT4G06654, AT3G30145, EXP3, AT4G37090, AT5G38610, TAAC, AT1G07040,
AT4G27300, WAKL1, AT2G35170, AT3G19320, G3Pp3, DL1D, AT2G23450, AT5G46680, AT3G56180, AT5G02070, AT1G19290, AT5G22620, TROL, AT5G29560, AT5G47250, AT1G24250, AT2G10990, AT2G41415, AT5G03345, AAP5, AT1G33813, SRC2, AT2G39360, AT1G17490, JAZ12,
AT3G29595, AT2G15850, AT5G49840, AT5G45730, UBP14, PNP-A, AT3G18050, AT3G46910, AT2G18193, SERK2, AT5G64343, AGO5, ARAB-1, AT2G24761, AT5G18475, AT5G28635, AT4G07945, AT3G13950, AT1G62981, AT1G52960, AT3G27400, AT2G38365, AT2G05020, AT1G09730, HR3,
AT1G31983, AT5G67390, KRP2, AT2G32730, AT5G46160, AGL96, GUS1, NAC6, AT1G33320, AT4G08599, AT1G77600, AT2G19530, RLK1, AT1G56140, AT5G29033, AT1G61880, AT1G22490, AT4G08967, AT2G25200, WAVH1, AT1G26180, AT4G36150, AT2G07000, AT4G33390, AT1G26130,
HAC2, WNK5, RAV1, AT3G55710, MMZ2, AT4G39530, SCRL14, LOG8, SBT1.3, AT1G17780, AT4G20220, NSH5, AT4G02930, AT1G14650, UBQ7, AT1G73950, BGLU1, AT2G15250, AT5G56975, AT4G28890, MYB62, XT1, CRK36, ABCB14, AT4G37705,
AT3G24535, AT5G18180, AT1G43775, AT1G45248, WRKY41, AT3G29340, AT1G67570, PP2C74, AT5G35525, AT5G57040, AT5G25320, AT1G26500, CPK14, AT2G12385, AT5G27240, AT4G22440, AT1G55040, AT3G44510, AT3G30490, AT2G06000, AT3G02030, AT5G07640, AT4G08074, AT5G23170, CEF,
AT3G43120, ABCC6, CPL5, AT5G28692, AT4G24840, AT3G46870, RR17, TT16, AT2G35470, AT1G52660, HYP1, AT5G47440, AtRZ-1b, AT5G40590, MAP70-2, AAE17, AT3G57620, AT5G35603, AT4G24231, AT4G33480, AT5G33204, AT1G62840, AT1G33120, AT2G30090, AT1G77200
